# Hepatocellular carcinoma (part 1 of 2)

Organism: Homo sapiens
Source: miEAA, KEGG mature

microRNAs (1960):
hsa-let-7a-2-3p, hsa-let-7a-3p, hsa-let-7a-5p, hsa-let-7b-3p, hsa-let-7b-5p, hsa-let-7c-3p, hsa-let-7c-5p, hsa-let-7d-5p, hsa-let-7e-5p, hsa-let-7f-1-3p, hsa-let-7f-2-3p, hsa-let-7f-5p, hsa-let-7g-3p, hsa-let-7g-5p, hsa-let-7i-3p, hsa-let-7i-5p, hsa-miR-1-3p, hsa-miR-1-5p, hsa-miR-100-3p, hsa-miR-100-5p, hsa-miR-101-3p, hsa-miR-103a-2-5p, hsa-miR-103a-3p, hsa-miR-103b, hsa-miR-105-5p,
hsa-miR-106a-3p, hsa-miR-106a-5p, hsa-miR-106b-3p, hsa-miR-106b-5p, hsa-miR-107, hsa-miR-10a-5p, hsa-miR-10b-3p, hsa-miR-10b-5p, hsa-miR-1178-3p, hsa-miR-1178-5p, hsa-miR-1179, hsa-miR-1180-3p, hsa-miR-1180-5p, hsa-miR-1182, hsa-miR-1184, hsa-miR-1185-1-3p, hsa-miR-1185-2-3p, hsa-miR-1193, hsa-miR-1197, hsa-miR-1199-3p, hsa-miR-1200, hsa-miR-1202, hsa-miR-1205, hsa-miR-1206, hsa-miR-1207-3p,
hsa-miR-1207-5p, hsa-miR-122-3p, hsa-miR-122-5p, hsa-miR-1224-3p, hsa-miR-1225-3p, hsa-miR-1226-3p, hsa-miR-1227-3p, hsa-miR-1228-3p, hsa-miR-1229-3p, hsa-miR-122b-3p, hsa-miR-122b-5p, hsa-miR-1231, hsa-miR-1233-3p, hsa-miR-1233-5p, hsa-miR-1234-3p, hsa-miR-1236-3p, hsa-miR-1237-5p, hsa-miR-1238-3p, hsa-miR-124-3p, hsa-miR-124-5p, hsa-miR-1243, hsa-miR-1244, hsa-miR-1245a, hsa-miR-1245b-3p, hsa-miR-1245b-5p,
hsa-miR-1246, hsa-miR-1247-3p, hsa-miR-1247-5p, hsa-miR-1248, hsa-miR-1249-3p, hsa-miR-1249-5p, hsa-miR-1250-3p, hsa-miR-1251-5p, hsa-miR-1252-3p, hsa-miR-1252-5p, hsa-miR-1253, hsa-miR-1255a, hsa-miR-1255b-2-3p, hsa-miR-1255b-5p, hsa-miR-1256, hsa-miR-1257, hsa-miR-1258, hsa-miR-125a-3p, hsa-miR-125a-5p, hsa-miR-125b-1-3p, hsa-miR-125b-2-3p, hsa-miR-125b-5p, hsa-miR-126-3p, hsa-miR-126-5p, hsa-miR-1260a,
hsa-miR-1260b, hsa-miR-1261, hsa-miR-1262, hsa-miR-1264, hsa-miR-1265, hsa-miR-1266-3p, hsa-miR-1266-5p, hsa-miR-1267, hsa-miR-1268a, hsa-miR-1268b, hsa-miR-127-5p, hsa-miR-1270, hsa-miR-1271-3p, hsa-miR-1271-5p, hsa-miR-1272, hsa-miR-1273h-5p, hsa-miR-1275, hsa-miR-1276, hsa-miR-1277-5p, hsa-miR-128-1-5p, hsa-miR-128-3p, hsa-miR-1281, hsa-miR-1283, hsa-miR-1285-3p, hsa-miR-1285-5p,
hsa-miR-1287-3p, hsa-miR-1287-5p, hsa-miR-1288-3p, hsa-miR-1288-5p, hsa-miR-1289, hsa-miR-129-1-3p, hsa-miR-129-2-3p, hsa-miR-129-5p, hsa-miR-1291, hsa-miR-1293, hsa-miR-1294, hsa-miR-1295a, hsa-miR-1295b-5p, hsa-miR-1296-3p, hsa-miR-1296-5p, hsa-miR-1297, hsa-miR-1298-5p, hsa-miR-1299, hsa-miR-1301-3p, hsa-miR-1303, hsa-miR-1304-3p, hsa-miR-1304-5p, hsa-miR-1305, hsa-miR-1306-3p, hsa-miR-1307-3p,
hsa-miR-130a-3p, hsa-miR-130a-5p, hsa-miR-130b-3p, hsa-miR-130b-5p, hsa-miR-132-3p, hsa-miR-132-5p, hsa-miR-1321, hsa-miR-1323, hsa-miR-1324, hsa-miR-133a-3p, hsa-miR-133a-5p, hsa-miR-133b, hsa-miR-134-3p, hsa-miR-134-5p, hsa-miR-1343-3p, hsa-miR-1343-5p, hsa-miR-135a-5p, hsa-miR-135b-3p, hsa-miR-135b-5p, hsa-miR-136-3p, hsa-miR-136-5p, hsa-miR-137-3p, hsa-miR-138-1-3p, hsa-miR-138-2-3p, hsa-miR-138-5p,
hsa-miR-139-3p, hsa-miR-139-5p, hsa-miR-140-3p, hsa-miR-140-5p, hsa-miR-141-3p, hsa-miR-141-5p, hsa-miR-142-3p, hsa-miR-142-5p, hsa-miR-143-3p, hsa-miR-143-5p, hsa-miR-144-3p, hsa-miR-144-5p, hsa-miR-145-3p, hsa-miR-145-5p, hsa-miR-1468-3p, hsa-miR-146a-5p, hsa-miR-146b-5p, hsa-miR-1470, hsa-miR-1471, hsa-miR-147a, hsa-miR-148a-3p, hsa-miR-148a-5p, hsa-miR-148b-3p, hsa-miR-148b-5p, hsa-miR-149-3p,
hsa-miR-149-5p, hsa-miR-150-3p, hsa-miR-150-5p, hsa-miR-151a-5p, hsa-miR-151b, hsa-miR-152-3p, hsa-miR-152-5p, hsa-miR-153-3p, hsa-miR-153-5p, hsa-miR-1537-3p, hsa-miR-1537-5p, hsa-miR-1539, hsa-miR-154-3p, hsa-miR-154-5p, hsa-miR-155-3p, hsa-miR-155-5p, hsa-miR-1587, hsa-miR-15a-5p, hsa-miR-15b-3p, hsa-miR-15b-5p, hsa-miR-16-1-3p, hsa-miR-16-2-3p, hsa-miR-16-5p, hsa-miR-17-3p, hsa-miR-17-5p,
hsa-miR-181a-2-3p, hsa-miR-181a-5p, hsa-miR-181b-2-3p, hsa-miR-181b-3p, hsa-miR-181b-5p, hsa-miR-181c-5p, hsa-miR-181d-5p, hsa-miR-182-3p, hsa-miR-182-5p, hsa-miR-1825, hsa-miR-1827, hsa-miR-183-3p, hsa-miR-183-5p, hsa-miR-184, hsa-miR-185-3p, hsa-miR-185-5p, hsa-miR-186-5p, hsa-miR-187-5p, hsa-miR-188-3p, hsa-miR-188-5p, hsa-miR-18a-3p, hsa-miR-18a-5p, hsa-miR-18b-3p, hsa-miR-18b-5p, hsa-miR-1908-3p,
hsa-miR-1908-5p, hsa-miR-1909-3p, hsa-miR-190a-3p, hsa-miR-190b-5p, hsa-miR-191-3p, hsa-miR-191-5p, hsa-miR-1910-3p, hsa-miR-1910-5p, hsa-miR-1911-3p, hsa-miR-1912-3p, hsa-miR-1913, hsa-miR-1914-3p, hsa-miR-1915-3p, hsa-miR-1915-5p, hsa-miR-192-3p, hsa-miR-192-5p, hsa-miR-193a-3p, hsa-miR-193a-5p, hsa-miR-193b-3p, hsa-miR-193b-5p, hsa-miR-194-3p, hsa-miR-194-5p, hsa-miR-195-3p, hsa-miR-195-5p, hsa-miR-196a-3p,
hsa-miR-196a-5p, hsa-miR-196b-3p, hsa-miR-196b-5p, hsa-miR-197-3p, hsa-miR-197-5p, hsa-miR-1972, hsa-miR-1976, hsa-miR-198, hsa-miR-199a-3p, hsa-miR-199a-5p, hsa-miR-199b-3p, hsa-miR-199b-5p, hsa-miR-19a-3p, hsa-miR-19a-5p, hsa-miR-19b-1-5p, hsa-miR-19b-2-5p, hsa-miR-19b-3p, hsa-miR-200a-3p, hsa-miR-200a-5p, hsa-miR-200b-3p, hsa-miR-200b-5p, hsa-miR-200c-3p, hsa-miR-200c-5p, hsa-miR-202-3p, hsa-miR-202-5p,
hsa-miR-203a-3p, hsa-miR-203a-5p, hsa-miR-203b-3p, hsa-miR-203b-5p, hsa-miR-204-3p, hsa-miR-204-5p, hsa-miR-205-3p, hsa-miR-205-5p, hsa-miR-2054, hsa-miR-206, hsa-miR-208a-3p, hsa-miR-208b-3p, hsa-miR-20a-3p, hsa-miR-20a-5p, hsa-miR-20b-3p, hsa-miR-20b-5p, hsa-miR-21-3p, hsa-miR-21-5p, hsa-miR-210-3p, hsa-miR-211-3p, hsa-miR-211-5p, hsa-miR-2110, hsa-miR-2113, hsa-miR-2114-5p, hsa-miR-2115-3p,
hsa-miR-2115-5p, hsa-miR-2116-3p, hsa-miR-2117, hsa-miR-212-3p, hsa-miR-214-3p, hsa-miR-214-5p, hsa-miR-215-5p, hsa-miR-216a-3p, hsa-miR-216a-5p, hsa-miR-216b-3p, hsa-miR-216b-5p, hsa-miR-217-5p, hsa-miR-218-1-3p, hsa-miR-218-2-3p, hsa-miR-218-5p, hsa-miR-219a-2-3p, hsa-miR-219a-5p, hsa-miR-219b-3p, hsa-miR-219b-5p, hsa-miR-22-3p, hsa-miR-221-3p, hsa-miR-221-5p, hsa-miR-222-3p, hsa-miR-222-5p, hsa-miR-223-3p,
hsa-miR-223-5p, hsa-miR-224-3p, hsa-miR-224-5p, hsa-miR-2276-3p, hsa-miR-2276-5p, hsa-miR-2277-3p, hsa-miR-2278, hsa-miR-2355-3p, hsa-miR-2355-5p, hsa-miR-2392, hsa-miR-23a-3p, hsa-miR-23a-5p, hsa-miR-23b-3p, hsa-miR-23b-5p, hsa-miR-24-3p, hsa-miR-2467-3p, hsa-miR-2467-5p, hsa-miR-25-3p, hsa-miR-25-5p, hsa-miR-2681-5p, hsa-miR-2682-3p, hsa-miR-2682-5p, hsa-miR-26a-1-3p, hsa-miR-26a-2-3p, hsa-miR-26a-5p,
hsa-miR-26b-5p, hsa-miR-27a-3p, hsa-miR-27a-5p, hsa-miR-27b-3p, hsa-miR-28-3p, hsa-miR-28-5p, hsa-miR-2861, hsa-miR-2909, hsa-miR-296-3p, hsa-miR-297, hsa-miR-298, hsa-miR-299-5p, hsa-miR-29a-3p, hsa-miR-29a-5p, hsa-miR-29b-1-5p, hsa-miR-29b-3p, hsa-miR-29c-3p, hsa-miR-29c-5p, hsa-miR-300, hsa-miR-301a-3p, hsa-miR-301a-5p, hsa-miR-301b-3p, hsa-miR-301b-5p, hsa-miR-302a-3p, hsa-miR-302a-5p,
hsa-miR-302b-3p, hsa-miR-302b-5p, hsa-miR-302c-3p, hsa-miR-302c-5p, hsa-miR-302d-3p, hsa-miR-302d-5p, hsa-miR-302e, hsa-miR-302f, hsa-miR-3064-3p, hsa-miR-3064-5p, hsa-miR-3065-3p, hsa-miR-3065-5p, hsa-miR-30a-3p, hsa-miR-30a-5p, hsa-miR-30b-3p, hsa-miR-30b-5p, hsa-miR-30c-1-3p, hsa-miR-30c-2-3p, hsa-miR-30c-5p, hsa-miR-30d-3p, hsa-miR-30d-5p, hsa-miR-30e-3p, hsa-miR-30e-5p, hsa-miR-31-3p, hsa-miR-31-5p,
hsa-miR-3117-3p, hsa-miR-3119, hsa-miR-3120-3p, hsa-miR-3120-5p, hsa-miR-3121-5p, hsa-miR-3123, hsa-miR-3124-3p, hsa-miR-3125, hsa-miR-3126-5p, hsa-miR-3127-3p, hsa-miR-3128, hsa-miR-3129-3p, hsa-miR-3129-5p, hsa-miR-3130-3p, hsa-miR-3130-5p, hsa-miR-3132, hsa-miR-3133, hsa-miR-3134, hsa-miR-3135a, hsa-miR-3135b, hsa-miR-3136-3p, hsa-miR-3137, hsa-miR-3138, hsa-miR-3139, hsa-miR-3140-5p,
hsa-miR-3142, hsa-miR-3143, hsa-miR-3144-3p, hsa-miR-3145-5p, hsa-miR-3147, hsa-miR-3148, hsa-miR-3149, hsa-miR-3150a-3p, hsa-miR-3150b-3p, hsa-miR-3151-3p, hsa-miR-3151-5p, hsa-miR-3152-3p, hsa-miR-3153, hsa-miR-3154, hsa-miR-3155a, hsa-miR-3155b, hsa-miR-3156-3p, hsa-miR-3156-5p, hsa-miR-3157-3p, hsa-miR-3157-5p, hsa-miR-3158-5p, hsa-miR-3159, hsa-miR-3160-3p, hsa-miR-3160-5p, hsa-miR-3161,
hsa-miR-3162-3p, hsa-miR-3163, hsa-miR-3165, hsa-miR-3168, hsa-miR-3169, hsa-miR-3170, hsa-miR-3173-3p, hsa-miR-3175, hsa-miR-3176, hsa-miR-3177-5p, hsa-miR-3179, hsa-miR-3180, hsa-miR-3180-3p, hsa-miR-3180-5p, hsa-miR-3182, hsa-miR-3183, hsa-miR-3184-5p, hsa-miR-3185, hsa-miR-3187-3p, hsa-miR-3187-5p, hsa-miR-3188, hsa-miR-3189-5p, hsa-miR-3190-3p, hsa-miR-3190-5p, hsa-miR-3191-5p,
hsa-miR-3192-3p, hsa-miR-3192-5p, hsa-miR-3193, hsa-miR-3194-3p, hsa-miR-3194-5p, hsa-miR-3196, hsa-miR-3199, hsa-miR-32-3p, hsa-miR-32-5p, hsa-miR-3200-3p, hsa-miR-3200-5p, hsa-miR-3201, hsa-miR-3202, hsa-miR-320a-3p, hsa-miR-320b, hsa-miR-320c, hsa-miR-320d, hsa-miR-323a-3p, hsa-miR-323a-5p, hsa-miR-323b-3p, hsa-miR-324-3p, hsa-miR-324-5p, hsa-miR-326, hsa-miR-328-3p, hsa-miR-328-5p,
hsa-miR-329-3p, hsa-miR-329-5p, hsa-miR-330-3p, hsa-miR-330-5p, hsa-miR-331-3p, hsa-miR-331-5p, hsa-miR-335-3p, hsa-miR-335-5p, hsa-miR-338-3p, hsa-miR-339-3p, hsa-miR-339-5p, hsa-miR-33a-3p, hsa-miR-33a-5p, hsa-miR-33b-5p, hsa-miR-340-3p, hsa-miR-340-5p, hsa-miR-342-3p, hsa-miR-342-5p, hsa-miR-345-5p, hsa-miR-346, hsa-miR-34a-3p, hsa-miR-34a-5p, hsa-miR-34b-3p, hsa-miR-34b-5p, hsa-miR-34c-3p,
hsa-miR-34c-5p, hsa-miR-3529-3p, hsa-miR-3529-5p, hsa-miR-3605-5p, hsa-miR-3606-3p, hsa-miR-3606-5p, hsa-miR-3609, hsa-miR-361-3p, hsa-miR-361-5p, hsa-miR-3611, hsa-miR-3612, hsa-miR-3613-3p, hsa-miR-3613-5p, hsa-miR-3614-3p, hsa-miR-3614-5p, hsa-miR-3615, hsa-miR-3616-3p, hsa-miR-3616-5p, hsa-miR-3617-3p, hsa-miR-3617-5p, hsa-miR-3618, hsa-miR-3619-3p, hsa-miR-3619-5p, hsa-miR-362-3p, hsa-miR-362-5p,
hsa-miR-3620-3p, hsa-miR-3620-5p, hsa-miR-3622a-3p, hsa-miR-3622b-3p, hsa-miR-3622b-5p, hsa-miR-363-3p, hsa-miR-363-5p, hsa-miR-3646, hsa-miR-3648, hsa-miR-3649, hsa-miR-3650, hsa-miR-3652, hsa-miR-3657, hsa-miR-3658, hsa-miR-3659, hsa-miR-365a-3p, hsa-miR-365a-5p, hsa-miR-365b-3p, hsa-miR-365b-5p, hsa-miR-3661, hsa-miR-3662, hsa-miR-3663-3p, hsa-miR-3663-5p, hsa-miR-3664-3p, hsa-miR-3664-5p,
hsa-miR-3665, hsa-miR-3666, hsa-miR-3667-3p, hsa-miR-3668, hsa-miR-367-3p, hsa-miR-367-5p, hsa-miR-3671, hsa-miR-3672, hsa-miR-3674, hsa-miR-3675-3p, hsa-miR-3678-3p, hsa-miR-3678-5p, hsa-miR-3679-3p, hsa-miR-3680-3p, hsa-miR-3681-3p, hsa-miR-3681-5p, hsa-miR-3682-3p, hsa-miR-3682-5p, hsa-miR-3685, hsa-miR-3686, hsa-miR-3688-5p, hsa-miR-3689a-3p, hsa-miR-3689b-3p, hsa-miR-3689c, hsa-miR-3689d,
hsa-miR-369-3p, hsa-miR-3690, hsa-miR-3691-5p, hsa-miR-3692-5p, hsa-miR-370-3p, hsa-miR-370-5p, hsa-miR-3714, hsa-miR-371a-3p, hsa-miR-371a-5p, hsa-miR-371b-3p, hsa-miR-371b-5p, hsa-miR-372-3p, hsa-miR-372-5p, hsa-miR-373-3p, hsa-miR-373-5p, hsa-miR-374a-3p, hsa-miR-374a-5p, hsa-miR-374b-5p, hsa-miR-374c-5p, hsa-miR-375-3p, hsa-miR-376a-2-5p, hsa-miR-376a-3p, hsa-miR-376a-5p, hsa-miR-376b-3p, hsa-miR-376c-3p,
hsa-miR-377-3p, hsa-miR-377-5p, hsa-miR-378a-3p, hsa-miR-378a-5p, hsa-miR-378b, hsa-miR-378c, hsa-miR-378d, hsa-miR-378e, hsa-miR-378f, hsa-miR-378g, hsa-miR-378h, hsa-miR-378i, hsa-miR-378j, hsa-miR-379-3p, hsa-miR-379-5p, hsa-miR-380-5p, hsa-miR-381-3p, hsa-miR-382-3p, hsa-miR-382-5p, hsa-miR-383-3p, hsa-miR-383-5p, hsa-miR-384, hsa-miR-3907, hsa-miR-3909, hsa-miR-3910,
hsa-miR-3911, hsa-miR-3912-3p, hsa-miR-3912-5p, hsa-miR-3915, hsa-miR-3916, hsa-miR-3919, hsa-miR-3920, hsa-miR-3922-5p, hsa-miR-3924, hsa-miR-3925-3p, hsa-miR-3925-5p, hsa-miR-3927-3p, hsa-miR-3927-5p, hsa-miR-3928-3p, hsa-miR-3928-5p, hsa-miR-3929, hsa-miR-3934-5p, hsa-miR-3935, hsa-miR-3936, hsa-miR-3937, hsa-miR-3938, hsa-miR-3940-3p, hsa-miR-3940-5p, hsa-miR-3941, hsa-miR-3942-3p,
hsa-miR-3972, hsa-miR-3973, hsa-miR-3975, hsa-miR-3976, hsa-miR-3978, hsa-miR-409-3p, hsa-miR-409-5p, hsa-miR-410-3p, hsa-miR-411-3p, hsa-miR-411-5p, hsa-miR-412-3p, hsa-miR-421, hsa-miR-422a, hsa-miR-423-3p, hsa-miR-423-5p, hsa-miR-424-3p, hsa-miR-424-5p, hsa-miR-425-3p, hsa-miR-425-5p, hsa-miR-4252, hsa-miR-4253, hsa-miR-4254, hsa-miR-4255, hsa-miR-4256, hsa-miR-4257,
hsa-miR-4258, hsa-miR-4260, hsa-miR-4261, hsa-miR-4262, hsa-miR-4263, hsa-miR-4265, hsa-miR-4266, hsa-miR-4267, hsa-miR-4268, hsa-miR-4271, hsa-miR-4272, hsa-miR-4275, hsa-miR-4276, hsa-miR-4277, hsa-miR-4279, hsa-miR-4281, hsa-miR-4282, hsa-miR-4283, hsa-miR-4284, hsa-miR-4286, hsa-miR-4287, hsa-miR-4289, hsa-miR-429, hsa-miR-4290, hsa-miR-4291,
hsa-miR-4292, hsa-miR-4294, hsa-miR-4295, hsa-miR-4296, hsa-miR-4297, hsa-miR-4299, hsa-miR-4300, hsa-miR-4301, hsa-miR-4302, hsa-miR-4303, hsa-miR-4306, hsa-miR-4307, hsa-miR-4308, hsa-miR-431-5p, hsa-miR-4310, hsa-miR-4311, hsa-miR-4313, hsa-miR-4314, hsa-miR-4316, hsa-miR-4317, hsa-miR-4318, hsa-miR-432-3p, hsa-miR-4322, hsa-miR-4323, hsa-miR-4324,
hsa-miR-4325, hsa-miR-4326, hsa-miR-4327, hsa-miR-4328, hsa-miR-4329, hsa-miR-433-3p, hsa-miR-433-5p, hsa-miR-4418, hsa-miR-4420, hsa-miR-4423-3p, hsa-miR-4423-5p, hsa-miR-4424, hsa-miR-4425, hsa-miR-4426, hsa-miR-4427, hsa-miR-4428, hsa-miR-4429, hsa-miR-4430, hsa-miR-4432, hsa-miR-4433a-3p, hsa-miR-4433a-5p, hsa-miR-4433b-3p, hsa-miR-4433b-5p, hsa-miR-4434, hsa-miR-4435,
hsa-miR-4436a, hsa-miR-4436b-3p, hsa-miR-4436b-5p, hsa-miR-4437, hsa-miR-4438, hsa-miR-4443, hsa-miR-4446-3p, hsa-miR-4446-5p, hsa-miR-4447, hsa-miR-4448, hsa-miR-4450, hsa-miR-4451, hsa-miR-4452, hsa-miR-4453, hsa-miR-4455, hsa-miR-4456, hsa-miR-4458, hsa-miR-4464, hsa-miR-4465, hsa-miR-4467, hsa-miR-4468, hsa-miR-4469, hsa-miR-4471, hsa-miR-4472, hsa-miR-4474-3p,
hsa-miR-4474-5p, hsa-miR-4476, hsa-miR-4477a, hsa-miR-4478, hsa-miR-448, hsa-miR-4480, hsa-miR-4482-5p, hsa-miR-4483, hsa-miR-4485-5p, hsa-miR-4486, hsa-miR-4487, hsa-miR-4488, hsa-miR-4490, hsa-miR-4491, hsa-miR-4492, hsa-miR-4495, hsa-miR-4496, hsa-miR-4498, hsa-miR-4499, hsa-miR-449a, hsa-miR-449b-3p, hsa-miR-449b-5p, hsa-miR-449c-5p, hsa-miR-4500, hsa-miR-4501,
hsa-miR-4502, hsa-miR-4504, hsa-miR-4505, hsa-miR-4506, hsa-miR-4507, hsa-miR-4508, hsa-miR-450a-2-3p, hsa-miR-450b-3p, hsa-miR-450b-5p, hsa-miR-4510, hsa-miR-4511, hsa-miR-4514, hsa-miR-4516, hsa-miR-4517, hsa-miR-4518, hsa-miR-4519, hsa-miR-451a, hsa-miR-451b, hsa-miR-452-5p, hsa-miR-4521, hsa-miR-4524a-3p, hsa-miR-4524a-5p, hsa-miR-4524b-3p, hsa-miR-4524b-5p, hsa-miR-4525,
hsa-miR-4527, hsa-miR-4528, hsa-miR-4529-5p, hsa-miR-4531, hsa-miR-4533, hsa-miR-4534, hsa-miR-4535, hsa-miR-4537, hsa-miR-4538, hsa-miR-4539, hsa-miR-454-3p, hsa-miR-454-5p, hsa-miR-455-3p, hsa-miR-455-5p, hsa-miR-4632-3p, hsa-miR-4632-5p, hsa-miR-4633-3p, hsa-miR-4635, hsa-miR-4638-3p, hsa-miR-4638-5p, hsa-miR-4639-3p, hsa-miR-4639-5p, hsa-miR-4641, hsa-miR-4642, hsa-miR-4643,
hsa-miR-4644, hsa-miR-4645-3p, hsa-miR-4645-5p, hsa-miR-4646-3p, hsa-miR-4646-5p, hsa-miR-4647, hsa-miR-4648, hsa-miR-4649-3p, hsa-miR-4650-3p, hsa-miR-4650-5p, hsa-miR-4651, hsa-miR-4652-3p, hsa-miR-4653-3p, hsa-miR-4654, hsa-miR-4655-5p, hsa-miR-4656, hsa-miR-4657, hsa-miR-4658, hsa-miR-4659a-3p, hsa-miR-4659b-3p, hsa-miR-466, hsa-miR-4660, hsa-miR-4662a-5p, hsa-miR-4662b, hsa-miR-4663,
hsa-miR-4664-5p, hsa-miR-4665-5p, hsa-miR-4666a-3p, hsa-miR-4666a-5p, hsa-miR-4666b, hsa-miR-4667-3p, hsa-miR-4668-3p, hsa-miR-4668-5p, hsa-miR-4669, hsa-miR-4670-3p, hsa-miR-4671-3p, hsa-miR-4672, hsa-miR-4673, hsa-miR-4674, hsa-miR-4675, hsa-miR-4676-5p, hsa-miR-4677-3p, hsa-miR-4678, hsa-miR-4679, hsa-miR-4680-3p, hsa-miR-4680-5p, hsa-miR-4681, hsa-miR-4682, hsa-miR-4684-5p, hsa-miR-4685-3p,
hsa-miR-4685-5p, hsa-miR-4686, hsa-miR-4688, hsa-miR-4689, hsa-miR-4690-3p, hsa-miR-4691-3p, hsa-miR-4691-5p, hsa-miR-4692, hsa-miR-4693-3p, hsa-miR-4693-5p, hsa-miR-4694-3p, hsa-miR-4695-3p, hsa-miR-4695-5p, hsa-miR-4697-3p, hsa-miR-4697-5p, hsa-miR-4698, hsa-miR-4699-3p, hsa-miR-4699-5p, hsa-miR-4700-3p, hsa-miR-4701-3p, hsa-miR-4701-5p, hsa-miR-4703-3p, hsa-miR-4704-3p, hsa-miR-4705, hsa-miR-4706,
hsa-miR-4707-3p, hsa-miR-4707-5p, hsa-miR-4708-3p, hsa-miR-4708-5p, hsa-miR-4709-3p, hsa-miR-4709-5p, hsa-miR-4710, hsa-miR-4711-3p, hsa-miR-4711-5p, hsa-miR-4712-3p, hsa-miR-4712-5p, hsa-miR-4713-5p, hsa-miR-4714-3p, hsa-miR-4714-5p, hsa-miR-4715-3p, hsa-miR-4715-5p, hsa-miR-4716-3p, hsa-miR-4717-3p, hsa-miR-4717-5p, hsa-miR-4718, hsa-miR-4719, hsa-miR-4720-3p, hsa-miR-4720-5p, hsa-miR-4721, hsa-miR-4722-3p
